GO term: 'de novo' L-methionine biosynthetic process
Species: Escherichia coli K-12
Database: Gene Ontology annotations
Description: The chemical reactions and pathways resulting in the formation of L-methionine, the L-enantiomer of (2S)-2-amino-4-(methylsulfanyl)butanoic acid, from simpler components such as L-aspartate or L-homoserine. This process occurs in plants, bacteria, archae and fungi.
Identifier: GO:0071266
Synonyms: 'de novo' L-methionine anabolism; 'de novo' L-methionine biosynthesis; 'de novo' L-methionine formation; 'de novo' L-methionine synthesis
Parent terms: is a L-methionine biosynthetic process
Aspect: biological process
Evidence codes: IEA electronic annotation

Genes annotated directly (2):
- asd (aspartate-semialdehyde dehydrogenase): involved in, IEA
- metA (homoserine O-succinyltransferase): involved in, IEA
